Organism: Rattus norvegicus
Source: Rat Genome Database disease ontology annotations
Evidence codes: ISO sequence orthology

Genes annotated directly (4):
- Jak2 (Janus kinase 2): ISO PMID:24718681
- Mir146a (microRNA 146a): ISO PMID:30535468
- Mir375 (microRNA 375): ISO PMID:24718681
- Trem1 (triggering receptor expressed on myeloid cells 1): ISO PMID:18321350

Disease: bacterial gastritis
A gastritis that involves inflammation of the stomach lining caused by bacteria. The disease has symptom abdominal pain, has symptom indigestion, has symptom ulcer formation, has symptom abdominal bloating, has symptom nausea and has symptom vomiting.
Identifier: DOID:4033
Parent terms: is a bacterial infectious disease; is a gastritis
